Organism: Homo sapiens
Source: miEAA, NPInter mature

microRNAs (36):
- hsa-miR-103a-2-5p
- hsa-miR-127-5p
- hsa-miR-130b-3p
- hsa-miR-140-3p
- hsa-miR-15b-5p
- hsa-miR-16-1-3p
- hsa-miR-185-3p
- hsa-miR-193b-3p
- hsa-miR-195-3p
- hsa-miR-196b-3p
- hsa-miR-19b-1-5p
- hsa-miR-204-3p
- hsa-miR-211-3p
- hsa-miR-2116-3p
- hsa-miR-212-5p
- hsa-miR-217-5p
- hsa-miR-3184-3p
- hsa-miR-320b
- hsa-miR-320c
- hsa-miR-320d
- hsa-miR-34a-3p
- hsa-miR-34c-5p
- hsa-miR-362-5p
- hsa-miR-384
- hsa-miR-423-5p
- hsa-miR-424-5p
- hsa-miR-4429
- hsa-miR-4458
- hsa-miR-449a
- hsa-miR-449b-3p
- hsa-miR-4500
- hsa-miR-497-3p
- hsa-miR-500b-5p
- hsa-miR-503-3p
- hsa-miR-543
- hsa-miR-760

microRNA set: COPB1
